GO term: regulation of glycolytic process
Species: Mus musculus
Database: Gene Ontology annotations
Description: Any process that modulates the frequency, rate or extent of glycolysis.
Identifier: GO:0006110
Synonyms: regulation of glycolysis involved in cellular glucose homeostasis
Parent terms: is a regulation of purine nucleotide catabolic process; is a regulation of generation of precursor metabolites and energy; is a regulation of carbohydrate catabolic process; is a regulation of ATP metabolic process
Regulates: regulates glycolytic process
Child terms with annotated genes: negative regulation of glycolytic process (24); positive regulation of glycolytic process (29)
Aspect: biological process
Evidence codes: IBA biological aspect of ancestor; IEA electronic annotation; IGI genetic interaction; IMP mutant phenotype; ISO sequence orthology; ISS sequence or structural similarity

Genes annotated directly (10):
- Il3 (interleukin 3): acts upstream of or within, IGI with Hif1a PMID:17437992
- Prkag3 (protein kinase, AMP-activated, gamma 3 non-catalytic subunit): acts upstream of or within, IMP PMID:15857891 | involved in, IBA
- Mlxipl (MLX interacting protein-like): involved in, ISO
- Eif6 (eukaryotic translation initiation factor 6): involved in, IMP PMID:26383020
- Prkag2 (protein kinase, AMP-activated, gamma 2 non-catalytic subunit): involved in, IBA; ISO
- Prkag1 (protein kinase, AMP-activated, gamma 1 non-catalytic subunit): involved in, IBA
- Trex1 (three prime repair exonuclease 1): acts upstream of or within, IMP PMID:28069950
- Hif1a (hypoxia inducible factor 1, alpha subunit): acts upstream of or within, IGI with Il3 PMID:17437992 | involved in, ISS; IEA; ISO
- Slc2a6 (solute carrier family 2 (facilitated glucose transporter), member 6): involved in, IMP PMID:30431159; IEA; ISO
- Jmjd8 (jumonji domain containing 8): involved in, ISS; ISO

Genes annotated directly: involved in, ISS; IEA; ISO (4):
Ogt, Ep300, Zbtb7a, Arl2

Further genes annotated to more specific terms (49):
Slc4a1, Gck, Zbtb20, Tigar, Slc4a4, Ifng, Esrrb, Ddit4, Sirt6, Insr, Ppargc1a, Prxl2c, Mir1a-1, Prkaa2, Trim63, Gapdhs, Ier3, Prkaa1, P2rx7, Cbfa2t3, Actn3, Arnt, Ppp2ca, Ncor1, Psen1,
Pfkfb1, Rptor, Gpd1, App, Ins1, Myog, Hdac4, Stat3, Mtch2, Fbp1, Src, Htr2a, Prkaca, Ppara, Mir1a-2, Mtor, Git1, Igf1, Mlst8, Flcn, Uchl1, Ins2, Nupr1, Myc
